MP:0002619 abnormal lymphocyte morphology
Mus musculus, Enrichr library MGI Mammalian Phenotype 2017

Set type: genes associated with a phenotype

Genes (32):
Lck, Elf4, Il2rb, Themis, Stat5b, Mxi1, Lta, Lat, Btrc, Was, Jak3, Kdelr1, Nfkbiz, Prkdc, Il15, Ltbr, Ccr6, Srpx, Bcl3, Usp18, Trp53, Hax1, Foxp3, Bcl2, Il2rg,
Map3k14, Prdx1, Lyst, Dtx1, Lbr, Il2, Kmt2a
